GO term: cell periphery
Species: Nakaseomyces glabratus CBS 138
Database: Gene Ontology annotations
Description: The broad region around and including the plasma membrane of a cell, encompassing the cell cortex (inside the cell), the plasma membrane, and any external encapsulating structures.
Identifier: GO:0071944
Parent terms: is a cellular anatomical structure
Child terms with annotated genes: plasma membrane (61); cell cortex (89)
Aspect: cellular component
Evidence codes: IDA direct assay; IEA electronic annotation

Genes annotated directly (1):
- DTR1 (Dtr1p): located in, IDA PMID:29184852

Genes annotated directly: located in, IEA (4):
CAGL0E06556g, CAGL0K10318g, PHO84, RSP5

Further genes annotated to more specific terms (135):
ACT1, AQR1, AQY1, BMH1(B), CAGL0A02948g, CAGL0A03718g, CAGL0A03872g, CAGL0B02035g, CAGL0C00517g, CAGL0C02453g, CAGL0C05599g, CAGL0D00418g, CAGL0D01474g, CAGL0D04708g, CAGL0D05808g, CAGL0E01353g, CAGL0E03201g, CAGL0E03564g, CAGL0E05940g, CAGL0E06160g, CAGL0F00275g, CAGL0F00517g, CAGL0F00671g, CAGL0F01397g, CAGL0F04829g,
CAGL0F05269g, CAGL0F05885g, CAGL0F06545g, CAGL0F07491g, CAGL0G02453g, CAGL0G02805g, CAGL0G02827g, CAGL0G03047g, CAGL0G03509g, CAGL0G03773g, CAGL0G04895g, CAGL0G05566g, CAGL0G06358g, CAGL0G06754g, CAGL0G08558g, CAGL0G08822g, CAGL0G09735g, CAGL0G10065g, CAGL0H00891g, CAGL0H06281g, CAGL0H09438g, CAGL0H10516g, CAGL0I00418g, CAGL0I01188g, CAGL0I02508g,
CAGL0I04312g, CAGL0I04950g, CAGL0I05786g, CAGL0I07029g, CAGL0I07249g, CAGL0I08195g, CAGL0I08833g, CAGL0I09064g, CAGL0I09218g, CAGL0I10494g, CAGL0J00693g, CAGL0J03168g, CAGL0J03674g, CAGL0J03872g, CAGL0J04466g, CAGL0J08206g, CAGL0J08228g, CAGL0J11396g, CAGL0K00297g, CAGL0K01133g, CAGL0K01595g, CAGL0K02783g, CAGL0K03487g, CAGL0K05203g, CAGL0K08404g,
CAGL0K12606g, CAGL0K12892g, CAGL0L07788g, CAGL0L08338g, CAGL0L12144g, CAGL0M01650g, CAGL0M02189g, CAGL0M05357g, CAGL0M10153g, CAGL0M10571g, CAGL0M11396g, CAGL0M11968g, CAGL0M12595g, CAN1, CAP2, CBK1, CDR1, CNA1, CNH1, COF1, CRN1, CYN1, ECM7, ENA1, ERG11,
FKS1, FKS2, FLR1, FLR2, FPS1, FTH1, FTR1, GAS1, GAS2, GLC7, HXT3, HXT4/6/7, HXT6/7, INP53, KAR2, KAR3, OSH2, PDH1, PFY1, PIL1, PMA1, QDR2, RAS1, RHO1, ROM2,
SIT1, SKT5, SNQ2, STE11, STE2, STE6, TPO1_1, TPO1_2, TPO3, TPO4
